# prednisone

Organism: Homo sapiens
Source: DSigDB
Evidence: ChEMBL activity

Targets (5):
- CYP1A2 (cytochrome P450 family 1 subfamily A member 2)
- CYP2C9 (cytochrome P450 family 2 subfamily C member 9)
- CYP2D6 (cytochrome P450 family 2 subfamily D member 6 (gene/pseudogene))
- CYP3A4 (cytochrome P450 family 3 subfamily A member 4)
- HSD17B10 (hydroxysteroid 17-beta dehydrogenase 10): Potency 15848.9 nM
